# Liver Neoplasms, Experimental (part 3 of 3)

Organism: Homo sapiens
Source: Harmonizome dataset CTD Gene-Disease Associations
Set type: disease
Association: gene-disease associations by manual literature curation
Measurement: association by literature curation

Genes, continued:
STAG2, PCYOX1, LRBA, PLEKHA6, MYOG, GPM6A, GPX7, SHBG, ENDOG, MSN, PDE4D, GAP43, PDE5A, CHKB, SLC22A23, SPG7, TMEM107, SLTM, EXOSC5, ATP6V0B, MMP17, TIMM8A, CA13, UNC45B, CEPT1,
RBM17, DUSP13B, EPB41L3, OSR1, MARK3, HNRNPM, OTUB2, EME1, REC8, ACBD4, PPCS, IMPDH1, EXOSC9, PORCN, AKAP8L, GREM2, GNB4, POPDC2, MRPL23, SENP6, PPTC7, NUDT5, LRRC59, MARCHF7, BPGM,
CEP68, DOP1B, RCOR1, EIF2B3, LORICRIN, MIP, HIVEP3, PRG4, GPR35, RPS4Y2, DCAF4, LCP1, H3-4, SPOPL, MOV10L1, HPSE, ENTPD2, CTBP2, PSMD8, ATIC, PRRX1, ARHGEF2, MGAT2, ARL4C, GALNT1,
CENPN, SPAG9, CAP2, NDUFA3, H2BC5, H2BC4, PPP1R1A, PCLAF, TENT5A, COLEC12, OSBPL1A, ACMSD, GAS2, RAI14, COX8A, SELENOM, CXCR2, EGLN1, IVL, SLC39A4, UBE2Q2, CHCHD7, HERC2, TEKT1, DQX1,
MRPL39, FBXO33, MRPL46, TRMT2A, MRPS23, SMYD4, SLC68A1, ANGEL2, PIP4P2, NOC2L, CMPK1, ABCD1, UTP18, BOLA1, PARD6A, ROGDI, ZC3H7A, RPP30, DOLPP1, DHX57, TXLNA, POLR2B, TMEM9, DESI1, BARX2,
STARD7, RANGRF, MAN2C1, KIF13B, MARCO, LAMB2, PPP1R14A, RGS10, CALCRL, ENDOD1, CTNND1, RCN1, STEAP1, TAX1BP3, GTPBP2, RAB20, PSD3, PRICKLE1, KLF12, RALGDS, TINF2, PRKCQ, SRPK2, CLPTM1L, CD5,
TPD52L2, KRIT1, LRP6, DYNC1LI2, NFS1, LAD1, CHAC2, PDCD10, MYL12A, ACAD11, ARMCX2, LACTB, SLC25A29, PBX3, PRPF40A, SLC25A45, NANOS1, SLC46A3, LRRC8D, IMMT, GUK1, ZDHHC14, PTGFRN, SPAG4, PPP2R2D,
RPL26, SCN4B, RSU1, NIN, MYLIP, OXTR, CD40LG, NOS1, SELP, TNFRSF10A, RAB27B, LRP5, PNN, RAB8B, LYPLA1, ANKRD10, GOLGA4, DAP3, YAP1, RACK1, COBLL1, SORBS3, LYPD1, HOXA2, SLC6A20,
TRAK1, ULK2, HSF2, TRRAP, MT1M, RBM8A, SPIN4, ELL3, IDH3G, CENPW, CHD4, COQ7, COPZ2, SHB, NEB, VRK1, KMT2E, MREG, ELMO1, SNX9, AIG1, GRHL1, CETN3, CDK5RAP2, ABTB3,
DMPK, BRCC3, UGT2B28, GNPDA1, GINS3, NUCB1, TBC1D1, TAF15, PDE4DIP, MITF, SLC5A1, ATG5, SORBS2, VPS28, CPN2, PDCL, VSNL1, AP1S1, MLXIPL, ILDR2, RNF126, CBX3, LTO1, TBC1D17, TADA2A,
EDN2, TMEM132A, CTNNBIP1, LRRC49, GBA2, TESK2, CD82, TMEM158, TARDBP, TBL3, MED4, PRSS22, NCEH1, PHF5A, UTRN, KRT75, ACTR6, TMEM125, B3GALT5, B3GALT1, VAMP8, MED11, MRPL53, ELMO3, TNNI1,
YOD1, LMAN2, RFXAP, UPK3A, TCP11L1, TENT2, REXO4, RABEP2, GHRHR, CCDC127, MIR375, GABARAPL1, NAIP, ARL8A, RPL7L1, ANAPC10, MRPS31, VDAC3, TRIM39, COMMD5, PDE4A, CTSK, CHAT, RXRB, LTA,
NOP14, HSF4, ZSWIM3, BCLAF1, CD80, UGT1A10, PDE4B, AKR1C2, PLCD4, CBLL1, APBB1, WDR6, SCRN1, OAZ2, WDR45, PTGES3, PLXNC1, CLK3, UFM1, MGAT1, IRF2BP2, B3GNT5, GNG12, EIF6, NIP7,
NOD1, UNC13B, LURAP1L, SLC25A11, ZMPSTE24, DOK4, SDCBP2, MCFD2, FKBP1B, HPGDS, SOS1, STRA6, HOPX, EEF1D, UBE2L3, SMAD6, B4GALT1, AGPAT3, ETNK1, TRPV2, ADHFE1, BST2, RPL22, CCR2, ARRB2,
NPR3, EEF2K, ILF3, DLX2, SLC4A2, JMJD6, TFDP2, IL2RG, SLC26A2, LTC4S, SLC67A1, SUMO1, DDX3X, MGA, DDI2, HLA-F, ANAPC7, CTSV, STIM2, ARFRP1, TTC17, MIR29A, TRMU, HELZ, PHF7,
KLHDC10, IL20RA, AFG3L1P, AP2A1, MIX23, ESAM, TBC1D23, EXOSC7, CCDC28A, BCAS3, GALNT16, NENF, VPS37A, UGGT1, SCAP, DDX23, ARHGEF19, FBXO6, SFXN5, ENOPH1, ADCK5, CUTA, RAE1, TBP, RALGPS1,
THUMPD1, RXYLT1, COG8, MRPS33, ST6GALNAC6, ARMC9, WDR62, TECR, CC2D1B, MIR99A, CACHD1, USP8, GUCY1B1, BARD1, ART4, FKBP14, HMGB3, MRPL19, NIF3L1, CBX1, LARGE1, METRN, PRSS2, MAMDC2, GNA11,
SLC27A4, PLOD1, SLC30A10, SYTL2, CCNI, PADI2, PRPF19, RAMP3, CDK14, STX2, MTA1, ECHDC1, PPP4R3B, USF2, GOSR1, TM6SF1, ZSWIM6, LRR1, SLC12A7, ST3GAL2, UGT2B4, EMILIN2, SYNGR4, ARAP1, ZNF511,
CHRM2, EEF1A2, RPL5, MAPK12, TRAF1, RECQL4, F11R, MAP2, ADRB1, ADRA2B, WNT10B, GLIPR2, ABLIM3, KIFC3, GFM1, IGSF6, HERC5, GLTP, ULK1, RUFY3, AGPAT4, CCNO, KIF18B, TTF2, EZH1,
NDUFB6, IKZF1, SP4, KIF2A, DDOST, SLC30A7, SLC16A4, RAP2B, ERMP1, RYBP, BACE2, DYRK1A, SEMA6D, SEPTIN9, TRIAP1, MYO7A, PLPPR1, PPP1R15B, PITPNM1, PPP2R5A, NKX2-5, TLE3, CD46, PCBP1, CARMIL1,
GOLM1, GCA, PLEKHA2, MIR122, ST6GALNAC2, ASTL, TYSND1, POLR3F, PCNX3, ALPK1, ATP5ME, ECD, TRMT10B, LAS1L, TPPP, SELENOI, URM1, LACC1, WDR81, SRMS, WDR35, MAPDA, VPS16, PEDS1, GLTPD2,
SLC38A11, NEURL3, NGFR, ARC, PDP1, TMEM37, SULF1, LAMP1, SLC22A9, DPYSL3, OXCT1, CACNA1A, REG4, CHST6, TMEM164, CRCP, ACSBG1, EXT2, LMOD1, SNAPC5, UBE2G2, SPATA6, PACC1, TAC1, RHOT1,
RAB40C, STAB1, RABL3, FAM120B, H3C2, ARHGEF9, ZC3H3, IL18BP, NUDT21, PSTPIP1, SUGP2, GORASP2, NAALAD2, ZFYVE26, FMN1, ATXN2, HGS, SCOC, SERPINA11, ADCK2, MED28, CFHR1, POLR2G, CCDC91, DMXL1,
MRC2, ADPRS, CAPN5, BTBD3, ADAM8, GAB1, DFFB, FXYD5, TRPV6, IL17RB, TACSTD2, PPP1CA, IQGAP2, PDSS1, TLE5, NUDC, WDR46, DAPK2, TCF21, SP100, PPFIBP2, RNF145, SBK1, ERAP1, STAG1,
RCN3, PFKFB2, CPLX1, RUVBL2, IGF2BP3, PNKD, CACNB3, H2BC12, NR2C1, SEC23A, BTC, HEATR1, MADD, ASF1A, HPCAL4, YES1, DNAJC5, MAX, RERG, MYH14, BST1, SCAMP5, GTF2B, OTUD1, RAD17,
FZR1, CD2AP, CCK, GPER1, SFTPB, TYR, HDAC3, MAPK11, FZD1, NDUFV2, CDKN2D, PPBP, SLC8A1, REG3A, HEMK2, TSR1, PTGR2, NIT2, APBB3, MAGEE1, MFSD11, ARL2BP, DCAF5, ADAM2, TBC1D16,
GRTP1, MGME1, PLRG1, TAMALIN, METTL27, CLPP, DHRS7B, PRPF3, PEX11B, PUM2, EIF3D, EIF3E, EIF3F, SLC19A3, NAGLU, CDK18, PLEKHM1, ABI3BP, STX8, SYNGR3, SENP2, SAV1, NAA10, LUC7L2, SRP19,
RAB1B, ANKRD29, PIGK, RPL36A, IFI27L1, MIB2, RPH3AL, C1QTNF3, LRRCC1, OVOL1, TMEM119, POP7, VPS33A, RAB34, COMMD1, ZIC2, ARVCF, TMOD4, SLC6A3, UBE2J1, ATP7B, SAMD4A, ADCY2, XRCC2, CITED4,
SSRP1, HLA-DQA1, SEC14L2, CASP8AP2, ONECUT1, NDC1, MT1L, BLVRA, SAR1A, UBR2, UAP1, GALT, CENPH, SP5, NOVA1, RHPN2, NAA15, TNFSF14, BTD, GTF3C2, PPP2R5E, BBS4, TBL1X, TIFA, IDS,
SOCS5, TRIOBP, TSPAN5, GTF2IRD1, CXCR1, BIN1, AK3, DDX17, BAZ1A, ITGA10, SDR42E1, ALOX12B, FBF1, ZDHHC20, DPM2, CMTM4, SLC35E2A, MAF1, ABRACL, PTCHD4, LGI3, TRIM41, GIMAP7, ZDHHC9, ZNF322,
PRRG2, NELFCD, LENG1, GTF2IRD2, BEX2, SCHIP1, PPT1, TNNT1, SEL1L3, HOXA5, KLC1, KDM2B, RNF128, PKD2, SAMHD1, SMARCE1, EXOSC4, MT1B, TLCD1, GPRC5B, TMED10, CNDP2, ITIH5, BORA, CRY2,
PNISR, LMO4, NME3, SUV39H2, ATP5MG, MED13L, MT-ND1, DLST, TMOD1, TGFB1I1, SLC7A7, DHRS2, WNT6, LHPP, CYTH3, NKIRAS1, UBA3, CHCHD2, TSPYL2, CFDP1, SNRNP200, DHH, NSD3, KRTCAP2, HNRNPC,
SRP54, RPP40, RHOT2, AMMECR1L, TBPL1, DTWD1, SNHG11, VAPA, SLC24A2, KIF26B, CCDC28B, AGPAT1, SMG1, PAIP2, ZNF395, BLOC1S2, EMC9, DHX36, DERL3, MTA3, NOL6, BICC1, H2AC8, TUT7, ADCYAP1R1,
SIX5, SRSF4, ST8SIA3, REXO2, SLC25A14, PAK4, ING4, CDK8, CENPP, NDUFC1, RNF26, NLK, RBM43, FBXO22, CARM1, TMEM40, C1GALT1, IL24, PAX6, CRIP1, PER3, ALOX12, ATG2A, CDK7, SLCO4A1,
NPFF, THBS2, HTRA2, STK32C, SLC22A6, ANKRD23, COLEC10, TMEM163, EOMES, ACSS1, YBX1, ATP5PF, ARIH1, HSPB7, CSPG4, PDGFRL, CSF3R, DNAJB2, CLN8, WNT5B, BSPRY, GABPA, RAB23, MNS1, EML4,
DPEP1, PKP4, CD200, PARP2, GJA5, TNFRSF14, SMC3, AP1G1, MASP2, RIPK4, HK1, SREBF2, CRISPLD2, NPY1R, KCNMA1, CACNA1G, ACSL6, H1-4, UBIAD1, IRAK2, CASP14, CD247, RILPL2, NADK2, CTSF,
COPS5, HDAC10, MATN3, CCDC51, TM9SF3, CSPG5, H3C4, FER, GPAT4, NLRP12, CLCN2, SLC39A13, QRSL1, RRP15, ERC1, DLX4, HYCC1, CPB1, CA14, RPL35, LCOR, DNTTIP2, NSMF, PKP3, KLRK1,
CTRL, ARHGEF5, ZBTB17, ANKHD1, GSE1, GDF11, PACSIN3, GGTA1P, ZMYM2, SLC22A2, MAP1S, DHRS13, CDIP1, ERH, PEX11G, ACOT13, UBL4A, ZNF276, UTS2R, SYAP1, DDHD2, TMEM138, TMEM203, DCLK3, TTLL10,
MSL2, SMG5, ARMCX5, LYZL4, PADI1, NRSN1, STAP1, PTCD3, NUDT13, RAB2B, SENP3, TSC22D4, SUSD1, HAUS6, SCAF8, NEU3, RNF167, DYNC2I1, TANGO2, NHP2, TBX6, AMY2B, TATDN2, KTI12, TRMT11,
RASA3, ZFHX3, PTPN22, UBTF, SH3GLB1, ITM2B, NUP210, SMAD5, DPT, LMNB2, SCLY, GABPB1, MFN2, ATP6V0D2, ST8SIA4, CORO2A, EHBP1, CELF1, SACK1D, BAZ1B, SRI, MICAL2, GPM6B, CCR1, VASP,
NR3C2, TG, STAT5B, INHA, G3BP1, DOCK8, SRSF10, SPRED2, BMPER, PKIA, KLF7, DSCC1, PPFIBP1, RNF4, SLC3A1, DRAM1, DUSP3, LAMB1, BMPR2, TFAP4, POC1A, ATP10A, RPAIN, DNAJC19, ELP1,
DYNC2LI1, MAT2B, CDC5L, MANSC1, CCDC50, SETMAR, TRIM23, PUM1, SPTLC1, VPS36, SGMS2, CREB3, ZFP37, PRPF18, ELMOD3, TP53TG1, EIF1AY, LMBRD1, RRP12, BHMT2, ADAT2, MOGAT2, TRAF3IP2, ABHD14A, TUBB1,
SCAPER, USF1, BLZF1, SMARCAL1, RNF11, GGCT, SF3B3, RAB43, CAPN10, PEX6, HCN2, UBXN1, PAK1IP1, DESI2, LTV1, CRYBG1, PHF19, PI4KB, EDNRA, HYOU1, PRDX5, RAC2, RYR1, MUC5AC, SLCO1B1,
ITGA8, PCM1, EFEMP2, KLHL21, FNBP1L, PDE3B, EHD1, DEPDC1B, SELPLG, E2F5, FARP1, PSME3, FURIN, BMX, PRRC2B, FAM76A, ABLIM2, SLC35F5, HNRNPL, TRAPPC2, SNAPC4, RAD54L2, FBXO34, UGT3A1, ARL10,
KCTD6, EIF2S3, CHCHD1, ABCG4, VAMP7, MED18, MIR143, NSMCE2, CEP131, ASIC5, TAF1A, FASTKD1, OGFR, ILF2, OSTM1, CPXM1, KCMF1, SNED1, PKIG, SNAPC1, LUC7L, NOP53, EVA1A, TRIP6, FZD3,
LPAR6, CARD6, JPH3, DAZAP2, GALNT11, REEP1, SPTLC3, SLC66A1, GRWD1, NKD2, PLA2G15, HACD2, MIR20B, NUDT9, THRAP3, ELMO2, NEK1, TERF2IP, E2F6, TUBA3E, ANXA13, VASH1, MTMR6, DMXL2, ADAR,
TMEM38B, GABARAPL2, RBM47, OPN3, RNF144A, TMEM116, METTL1, FASTKD2, RAB38, ASB9, IKBIP, LDB2, MYH1, GPX8, ARID1B, BTBD2, TBC1D15, PHYHD1, HES2, ABCA6, ATP11A, DOK2, LPCAT1, SYT1, RSRC2,
XRCC4, CSRNP1, IRX5, PITX2, KDM5B, MSI2, NME7, AKAP13, MAL2, NDUFS4, RHOBTB3, S1PR2, MT-CO3, RAB3B, SF3B1, FAM234B, ZNF787, ZNF704, GIMAP3P, CYP2B7P, GOT2, KANK3, RP2, TRIM34, SYT5,
CSHL1, ADAM10, TC2N, PPP1R13B, RSRC1, BPNT1, CAB39, LHX8, IP6K2, SMIM14, MAP7, ENTPD1, HEG1, GTF2F1, DNAJC21, RALB, HUNK, POLI, DKK2, MIR200C, NCK2, MYO1C, ACTR2, GTPBP1, AMD1,
UBE2M, SLC39A6, PLXNB1, MFAP5, NEU1, LILRB3, PEX14, IL17RD, MT-ATP6, TNNT3, ARHGEF1, ZBTB4, RENBP, SLC33A1, CFL2, MEP1B, PYCR1, TRIM63, NDUFA10, SNRK, CEMIP2, YARS2, MIS18BP1, RBMS3, SH3BP4,
TSPAN7, TRIM37, DENND2D, PMM2, APBA3, CGGBP1, ZFYVE16, NRAP, PIGQ, OAS3, S1PR5, STK25, PPM1H, UBE2E2, SSTR2, BCAR1, EIF2AK2, AGER, MIR182, ART1, GUCY1B2, OCIAD1, RPS23, KRTCAP3, SNHG7,
ACTR10, VPS37C, HNRNPUL1, TRUB1, WDR90, ZSCAN21, SPOCD1, IFT172, OCEL1, THAP4, SPINK4, N4BP3, QRICH1, BAHD1, THUMPD3, SCYL1, UBXN6, COG4, ARFIP2, NOMO1, NOM1, DPH3, MTX1, GMIP, ALG14,
POGLUT3, HMG20A, NEMF, SLC26A6, SUPT6H, PYCR2, CAPN15, RYR2, PARD3, ARL4D, FXYD2, GAD1, ABCA5, TSHZ1, LGR4, DNAJB11, CD93, IRF8, CXCL16, GMPS, SLC2A9, PEA15, FAM149A, ATP10D, HCFC1R1,
SSR4, KLF1, SEH1L, RAP1B, ICMT, MORC3, ZP3, SMYD2, ARHGAP45, LIG3, SEC11C, SEMA7A, TICAM1, NDUFAF1, MYCL, RNF141, M6PR, ANGPTL6, PXK, MDN1, HACD3, NDUFB5, EPHB4, MTHFD2L, TMEM39A,
ZFAND6, TTC9, HLA-DRB5, SPEG, SMURF1, RAB21, CORO1B, CD1D, CD2, IL4I1, H2AC18, FIGN, CGNL1, CNMD, NLN, ELOA, SOCS6, ST6GALNAC4, ERCC6, SLC4A7, CKLF, AVPI1, RUNX1T1, CAV3, KIF18A,
CASK, DDAH2, CTNNAL1, INA, SIRT2, GPR137B, ATXN1, RAB4A, NEFM, CSNK1A1, RBAK, TMEM69, DNAAF2, GGA3, TGS1, MRPS17, NUMBL, MTCP1, COPS8, NCAPH2, HSPBP1, SEC14L3, TLCD5, TMEM139, SRA1,
GP9, ASAP1, NEK8, PHOSPHO2, FCSK, MSL3, TMPRSS15, POLR1E, SSH1, CENPT, RPP21, NT5C, LONRF1, STX4, EFL1, CYB561D2, CPNE2, DHDH, E4F1, LYRM1, PUF60, ZDHHC16, CCDC12, DGUOK, SF3A3,
RANBP6, CNOT1, GNPDA2, CEP135, PPP1R16A, BTBD9, SLC17A3, TTC23, ADCY10, CHRNA6, CBX6, ZNRF1, GNG8, MYBPH, MAPK8IP3, CIB2, RNF146, IGF2BP2, HOXB6, NDUFB9, SH3GL3, SUMF1, CHD1, CAP1, LARP7,
PAEP, SMIM3, SLCO4C1, NDUFA6, SNAP23, AIF1L, SLC6A18, HLCS, REG3G, CENPS, DMTF1, FAM43A, DSG1, PDZK1IP1, PHTF1, GDF9, NDN, BCAM, CDC42EP5, SREK1, MCM8, CLCA2, RHOJ, STEAP2, NINJ2,
RIPOR2, ADAMTS7, CLDN23, TMEM47, ADGRV1, HNRNPR, CARHSP1, FOXP2, NTSR1, COCH, TRPM7, SDHB, TPR, PDLIM2, YARS1, NDRG4, MYO6, SRPX, ITPR2, ACE, IL13RA1, C5, SH2B3, UFSP2, MS4A8,
ZNF362, SKIC2, SERF1A, GIGYF2, KRTAP3-1, POLR1D, FLYWCH2, ZNF281, OTUD3, SLC19A1, NEIL3, PTPN3, FZD5, FOXP3, PLXNA2, NDUFA7, LBH, SLC26A4, ADAMTS5, DPP7, CXCR5, FNDC5, EHMT1, CKMT2, SDCCAG8,
TEAD4, EBPL, OBSL1, BAP1, MIA2, TNXB, RHEBL1, CHFR, PEG10, GNG5, GOLT1B, BAG5, PIK3C2G, ATP6V1C2, UCHL3, CD22, DGKZ, DGKG, APPBP2, CHD1L, TERF2, CDK13, SH3RF1, VARS1, HASPIN,
PARM1, BATF, GJB5, CCDC68, NOXO1, MUC2, CCDC88A, RCOR3, KBTBD11, CMTM7, POLR2F, MIB1, NUP205, CLSTN1, PRPF38B, NDUFV3, MUSTN1, AK5, GRIA2, PRKN, HBA2, GSDMD, ZW10, HIRA, HGSNAT,
ACOT11, OSGEPL1, ARL6, DCTN2, MTPAP, ENOX2, TIGD2, SALL4, ANKRD13C-DT, CST7, GP2, TMEM109, POLDIP2, FNIP2, ZFP62, ZNF385B, CEP78, FITM1, TOMM40L, DCAF13, BMERB1, SH3GL1, GET3, SLC35B4, NEUROG3,
ERLIN1, RWDD4, ARPC1A, COLEC11, RBM10, PLEKHG5, MYT1L, MEP1A, LSM14A, ATP13A3, SLC16A5, BCL9L, CATSPERD, CCDC120, ORC3, RFXANK, MCM3AP, UBN1, IFNB1, ANTXR2, NAV2, ZFYVE19, CTDP1, NCBP2, SLC16A7,
SLC15A2, MTRF1L, ZDHHC18, RPS10, CTNNBL1, C7, CNIH3, ESCO2, PSPH, GABRB1, PRKG1, CRH, NACC2, TSPAN12, MND1, H1-3, HCLS1, HNRNPD, LHFPL2, EHF, SPTBN2, APPL2, LIG4, CSTF2, HNRNPH3,
HAX1, CDKAL1, STEAP3, RNF34, SURF1, UBE2A, TTC39A, AKAP10, RNF213, DNAJC7, PMPCB, CD79B, MEOX1, RPS6KC1, ARID4B, ABHD11, GYG1, SRP72, BCL11B, EFNB3, SND1, GRIN2B, PDGFC, CX3CR1, CDH3,
LY86, CD274, KDM3A, PRSS23, OXT, NRCAM, ATP5F1D, MSLN, ATP2A1, UBE2B, H4C16, RPS15, CHST7, SAFB, ERF, UBA2, IP6K3, TRAK2, FBXL20, SLCO1A2, PCDH18, NRIP3, SERPINA9, EEA1, MTFR1,
ARHGAP24, NGB, GABRE, TM9SF1, DDX39B, RCC2, CDCP1, F9, ARPP21, B3GALNT1, DNAJC1, CRLS1, OSR2, SLMAP, CD164, NUAK1, FNBP4, EIPR1, MBD4, NPHP4, MTMR2, B4GALT6, MIR203A, UIMC1, CCR9,
DSTN, DUSP9, RNF144B, LRRC28, WWP2, USP12, RFNG, SLC4A8, TCTA, TTC12, FCHO2, XAB2, WDR43, HAGHL, SNHG8, APBA1, BPIFA1, ACAD10, KCNH5, PRKAR1B, INPP5F, ESF1, PGAP6, CDC23, XPO4,
TOPORS, TMEM184B, DDX54, RNF7, WASF1, EDEM3, SLC25A42, RAB17, LSM2, RAI2, ENPP4, SZRD1, POLR2H, TAB2, ZNF638, UBLCP1, SCYL3, AMZ2, PDE12, PCBP3, OSGEP, L3MBTL2, SPIB, TBC1D24, PTPDC1,
NLGN2, CCL15, USH2A, RAET1E, ZDHHC19, UPK2, MSL3B, TDP2, SPATA3, IER3IP1, MRPS21, GTPBP10, TXNDC12, CCT6B, ZNF618, NOTUM, STAG3, KATNAL2, SPRR2G, YIPF2, CLEC4G, SEC22C, MED12L, SETD3, H1-9P,
STAT6, DRD2, VMP1, HCK, SVIL, PPP3R1, SLC5A6, NFATC3, PPP2R2B, VIP, MTARC2, CLINT1, MIR22HG, CLSPN, MECOM, SCAF11, GABRP, RPL35A, CTDSPL, MSRB1, FBLIM1, PDE7B, COL4A5, SRSF6, PDE9A,
ARF3, CYB561, PGRMC2, TNPO1, RPS9, ACER2, CLIC1, LAMP3, PNOC, P2RY1, CCS, DRD1, TRAPPC6B, ROS1, AGAP3, INSC, NEK3, SCGB2A2, EIF4E3, XYLB, GOPC, CORO6, VPS26A, NDUFA8, MSC,
SMARCD1, IPO13, CMKLR2, MIER1, LRFN3, H2AC20, APOBEC3C, CAPN9, ANKFY1, ELP2, CALCOCO1, PLA2G12B, KBTBD2, GOLGB1, NADSYN1, ZFP90, ALPG, COQ5, TMEM62, TMEM68, AAMDC, STT3B, TAF6, ALG9, NAP1L4,
SEC11A, OMA1, TSN, HS3ST3B1, HLA-DMA, FAM117A, PPP4R4, RSPH1, SLC37A2, WWC3, EFTUD2, H2BC10, SNX2, RPP38, CEP152, CFAP20, PLEKHG2, TMEM144, DOLK, MRPL34, PPM1L, SOCS4, NGRN, POP5, RHNO1,
PROZ, PRELID3B, TMPRSS4, ADPRHL1, S100B, AEBP1, INPP4B, KLHL7, PRKCSH, PRPF8, PARG, SCN3B, SLC51A, CORO1C, CIITA, SPATA20, MIOX, FLRT3, SOSTDC1, ADNP, LRIG3, ATP6V1C1, GNAL, HIPK3, CAMK1D,
GFOD1, SUV39H1, MOCS1, ZCCHC7, SCARA5, ARL5A, HEBP1, RPN1, RPL27, LGMN, RASGRP1, RPL7, TFAP2A, ESRRG, MSX1, CCL4, PLD2, ADH5, SULT1A3, SLC46A1, STAT4, CXCR6, SLC24A5, HOXC8, LAMTOR5,
EXD1, BPIFB1, FBXO36, CYP3A43, WDR55, SERHL, DMBX1, RTF1, NAA30, HLA-DQB1, SLC17A4, GDI1, FAIM2, CPA1, FBXO46, ELAPOR1, WFDC1, LRRIQ3, PTGES2, HIF3A, TRERF1, MANEA, KRT16, UGT3A2, ZNF212,
TMEM86B, LIMK2, LRRC39, DIDO1, GALNT7, EPSTI1, MTX3, PFDN5, DNASE1, CD2BP2, MFAP3, DCUN1D2, DDX47, RPS17, LINC00261, SSNA1, RFWD3, PPP1CC, FRK, NCDN, CYP4F3, LRRC20, CHMP4C, PLA2G3, EPB41L5,
WDR11, BCL2L12, SCUBE2, BMS1, TMEM134, COQ4, CPA5, SLC7A9, PHF21A, KDM7A, MIR10B, CCL25, MORC4, LY75, MYL12B, SUN2, DAZAP1, AFG3L2, NDFIP1, TCF15, PITX3, R3HDM2, OLFML2B, ATOH8, NMNAT3,
SLC43A2, NUDT18, PFDN4, RAB26, PPP1R8, DCTD, HAUS8, SLC30A9, NUDT6, AVEN, ECEL1, DDX42, CD7, AMN1, PPP2R5B, MAPKAP1, SLAMF9, CNOT2, FDX2, RPF2, KLB, CTDSPL2, MPDU1, FCF1, USP39,
PTGR3, SERGEF, ZRANB3, UBAP2, ANXA10, LSM10, ACYP2, MAP3K7, CSNK1D, NNT, SLC15A1, CLDN5, SEC22A, CHRNA3, ZNF8, ZNF512, CATSPERG, ZNF440, ZNF236, KDM1A, MPC1, RGS8, IGSF1, HNRNPF, FXN,
ACVR1, GRIK5, IL32, PXDN, RPL37, ETV6, CLCN5, RASSF2, GNAZ, RFTN1, GPR155, FA2H, RPS12, SYVN1, SRPK1, TMEM106B, SATB2, GIPC1, SLC5A3, REL, RAD9A, KRT34, COPS2, ZHX3, CTDSP1,
UST, TMCO1, RMI2, RASA4, SSBP4, CEP43, DYNLT1, SAMD8, STAMBP, POLR3E, BRWD3, LEPROT, UBL7, EFCAB7, DENND4A, ZNF367, HYLS1, PHOSPHO1, GNPAT, GSAP, PICK1, SH2D3C, SKP1, DDX4, UBAP2L,
TESK1, THEM4, EIF3M, MYOZ2, AP3S2, NBEAL1, CLEC14A, RASSF6, MRPS34, CNOT6L, NAPB, S100A2, NUDT16L1, CPSF2, GNAT2, PPWD1, SENP5, RPL23A, BRMS1L, CA4, FBXO8, SMAP1, MLXIP, FBXL7, CYB5R2,
ZDHHC13, FGFRL1, BBS7, RNF24, DMKN, CMAS, PRKRIP1, RCC1L, CDKL2, STAC3, USP48, NDUFB11, FKBP7, FGF10, KCNJ2, SLC22A12, PPP2R1A, HEY1, DNPH1, IFI35, NPHS2, TROAP, PCYT2, PPP2R1B, TNRC6A,
ATP6V0C, GEMIN4, FBXW7, STK4, RPLP1, TIRAP, DHX58, SEMA6A, ADAMTS4, SLC35D1, MLLT3, CSDE1, CDK9, PIK3CB, MOCOS, AIMP1, KDM4B, AQP4, MIR574, MIR363, ZNF117, MAPK8IP2, SPIN2B, POLR3A, TPSG1,
ZNF707, MIR494, PPP6R2, GABRA1, KHNYN, ARHGAP44, EXOSC10, NKIRAS2, KLC4, CARS2, FAM20A, CEP72, TGM5, ZNF644, EMC2, ACTR8, ZNF451, USP54, ADAM33, SLC22A13, LYSMD1, TMA16, DTX2, NUP42, CNOT10,
KRT86, ITGAX, APOO, JARID2, CRKL, PIDD1, WNT7A, YRDC, SRRM2, CKAP2L, PAIP1, NPTX1, TNFSF13, EML2, CAMK1, PTPRR, DEDD2, MT-CYB, SEMA3B, SLC12A6, SEPTIN11, SLC25A34, TSLIG3A, ISL1, TM2D1,
ZMYND11, IRF2BPL, SNRNP70, PKN1, ARMC8, CHST8, PTPMT1, PDXP, KLHL14, SLC25A39, GTF2H3, NCOA6, TCERG1, HACL2, SH3GLB2, ISY1, MCTS1, RAD51D, LEO1, SRRM1, RSBN1, PHC1, APPL1, HLA-E, TBCEL,
BRI3, IGDCC4, ZC2HC1A, NELFA, OGFOD1, RBPMS2, ATG4B, GPAA1, COQ2, DAB2IP, TLK1, ARSJ, VAMP3, IMP3, SLC16A8, OSBPL7, HYAL2, DEGS2, PKP1, RAB18, TRIM33, NPM3, CCSER2, ZBTB2, RELL1,
SLC22A15, SNRPF, IFT20, CUL2, ARHGAP1, POLR2E, ACP6, SUPT3H, RANBP9, MTMR11, ARMC10, TMEM117, SNAPIN, GPRASP3, DNAAF1, TMEM106A, MGAT4B, LDB1, HTATSF1, UGT2B15, MACIR

Link: http://ctdbase.org/detail.go?type=disease&acc=MESH:D008114
